Organism: Homo sapiens
Source: Harmonizome dataset PFOCR Pathway Figure Associations 2023
Set type: pathway

Genes (27):
- ESR2 (estrogen receptor 2)
- HAS2 (hyaluronan synthase 2)
- SFRP4 (secreted frizzled related protein 4)
- SRC (SRC proto-oncogene, non-receptor tyrosine kinase)
- EGFR (epidermal growth factor receptor)
- SNAP25 (synaptosome associated protein 25)
- PRKG2 (protein kinase cGMP-dependent 2)
- SMAD1 (SMAD family member 1)
- PGR (progesterone receptor)
- EDN2 (endothelin 2)
- BTC (betacellulin)
- FSHR (follicle stimulating hormone receptor)
- AREG (amphiregulin)
- RUNX2 (RUNX family transcription factor 2)
- PTX3 (pentraxin 3)
- CTSL (cathepsin L)
- EGR1 (early growth response 1)
- RUNX1 (RUNX family transcription factor 1)
- EGR3 (early growth response 3)
- TNFAIP6 (TNF alpha induced protein 6)
- ADAMTS1 (ADAM metallopeptidase with thrombospondin type 1 motif 1)
- CCND2 (cyclin D2)
- INHA (inhibin subunit alpha)
- PTGS2 (prostaglandin-endoperoxide synthase 2)
- NRIP1 (nuclear receptor interacting protein 1)
- BMP15 (bone morphogenetic protein 15)
- EREG (epiregulin)

Gene set: PMC2846061__F3
Ovary: basic biology and clinical implications (Pathway Figure Optical Character Recognition, )
Study: PMC2846061
Link: https://pfocr.wikipathways.org/figures/PMC2846061__F3.html
